Gene set: dUTP catabolic process (GO:0046081)
Species: Drosophila melanogaster
Database: FlyEnrichr library GO Biological Process GeneRIF Predicted zscore
Set type: genes predicted for the term from their co-expression with genes already linked to it

Genes (73):
- aph-1 (anterior pharynx defective 1)
- Arl1 (ADP ribosylation factor-like 1)
- Arp3 (Actin-related protein 3)
- Art1 (Arginine methyltransferase 1)
- atms (antimeros)
- aurB (aurora B)
- BEAF-32 (Boundary element-associated factor of 32kD)
- beta4GalNAcTB (beta1,4-N-acetylgalactosaminyltransferase B)
- boca (boca)
- Bub3 (Bub3)
- Ccdc56 (Coiled-coil domain containing 56)
- Cdk1 (Cyclin-dependent kinase 1)
- cN-IIIB (cytosolic 5'-nucleotidase IIIB)
- CSN3 (COP9 signalosome subunit 3)
- CSN6 (COP9 signalosome subunit 6)
- CycC (Cyclin C)
- DCTN2-p50 (Dynactin 2, p50 subunit)
- e(r) (enhancer of rudimentary)
- e(y)2 (enhancer of yellow 2)
- eca (eclair)
- eIF3e (eukaryotic translation initiation factor 3 subunit e)
- Gos28 (Golgi SNARE, 28 kDa)
- grau (grauzone)
- GstO2 (Glutathione S transferase O2)
- HDAC3 (Histone deacetylase 3)
- Hel25E (Helicase at 25E)
- HP1c (Heterochromatin Protein 1c)
- Hpf1 (Histone PARylation factor 1)
- icln (icln)
- JMJD6 (Jumonji domain containing 6)
- kri (krishah)
- M1BP (Motif 1 Binding Protein)
- mad2 (mad2)
- mago (mago nashi)
- meigo (medial glomeruli)
- Mocs2B (Molybdenum cofactor synthesis 2B)
- MRG15 (MORF-related gene 15)
- mTTF (mitochondrial transcription termination factor)
- Nedd8 (Nedd8 ubiquitin like modifier)
- Nxt1 (NTF2-related export protein 1)
- Ote (Otefin)
- Pbp45 (PSEA-binding protein 45kD)
- pch2 (pachytene checkpoint 2)
- Pgam5 (Phosphoglycerate mutase 5)
- pont (pontin)
- Prp19 (Pre-RNA processing factor 19)
- Psf1 (Partner of Sld Five 1)
- Psf2 (Partner of Sld Five 2)
- r2d2 (r2d2)
- Rae1 (Rae1)
- Ref1 (RNA and export factor binding protein 1)
- rept (reptin)
- rumi (rumi)
- san (separation anxiety)
- Sce (Sex combs extra)
- Sgt1 (suppressor-of-G2-allele-of-skp1)
- SkpA (SKP1-related A)
- slx1 (nuclease slx1)
- SmD1 (Small ribonucleoprotein particle protein SmD1)
- Smn (survival motor neuron)
- Snr1 (Snf5-related 1)
- Spc25 (Spc25)
- Su(fu) (Suppressor of fused)
- Su(var)205 (Suppressor of variegation 205)
- sub (subito)
- Syb (Synaptobrevin)
- TFAM (mitochondrial transcription factor A)
- Torsin (torsin)
- tsr (twinstar)
- U2af50 (U2 small nuclear riboprotein auxiliary factor 50)
- Uba2 (Ubiquitin-like activating enzyme 2)
- Wdr82 (WD repeat domain 82)
- wol (wollknaeuel)
